# methylarsonate reductase activity

Organism: Canis lupus familiaris
Source: Gene Ontology annotations
Aspect: molecular function
Evidence codes: IEA electronic annotation

Catalysis of the reaction: 2 glutathione + H+ + methylarsonate = glutathione disulfide + H2O + methylarsonous acid.

Genes annotated directly (2):
- GSTO1 (glutathione S-transferase omega 1): enables, IEA
- GSTO2 (glutathione S-transferase omega 2): enables, IEA

Identifier: GO:0050610
Parent terms: is a oxidoreductase activity, acting on phosphorus or arsenic in donors, disulfide as acceptor
